# ABL2 (ABL proto-oncogene 2, non-receptor tyrosine kinase)

Organism: Homo sapiens
Source: KEA3, STRING library
Content: functional partners from STRING

Associated proteins (1436):
A1BG-AS1, AASDH, ABHD2, ABI1, ABI2, ABI3, ABL1, ACAP2, ACBD5, ACSBG1, ACSL5, ACSL6, ACTA2, ACTB, ACTG1, ACTG2, ACTL6A, ACTR2, ACTR3, ACTR3B, ACTR3C, ADAM12, ADAMTS19, ADGRA3, AFAP1L2,
AFF3, AFF4, AGRN, AGTR1, AGTR2, AIF1L, AIMP2, AKT1, ALB, ALG1, ALG11, ALG1L1P, ALG1L2, ALG2, ALK, AMH, ANK2, ANKHD1, ANKRD1, ANKRD12, ANKRD13A, ANKRD13C, ANKRD17, ANKRD28, ANKRD52,
ANKRD54, AP2A1, APAF1, APBB1, APBB1IP, APBB2, APBB3, APC, APC2, APEX1, APPL1, APPL2, AR, ARAP1, ARAP2, ARF1, ARF3, ARF4, ARF5, ARF6, ARFIP1, ARHGAP11A, ARHGAP11B, ARHGAP12, ARHGAP17,
ARHGAP18, ARHGAP20, ARHGAP21, ARHGAP24, ARHGAP29, ARHGAP35, ARHGAP36, ARHGAP6, ARHGEF1, ARHGEF11, ARHGEF12, ARHGEF18, ARHGEF25, ARHGEF28, ARHGEF3, ARHGEF40, ARHGEF6, ARID4B, ARID5A, ARL1, ARL10, ARL11, ARL13B, ARL14, ARL15,
ARL16, ARL17A, ARL17B, ARL3, ARL4A, ARL4C, ARL4D, ARL5A, ARL5B, ARL5C, ARL6, ARL8A, ARL8B, ARL9, ASB1, ASB3, ASB8, ASPA, ASPHD2, ASRGL1, ATAD2B, ATAD3C, ATM, ATP13A3, ATP1A3,
ATR, ATXN2, ATXN2L, ATXN7L1, AVP, AXDND1, AXIN1, AXIN2, AXL, AZI2, BAG5, BAHD1, BAZ1A, BAZ1B, BAZ2A, BAZ2B, BCAP29, BCAR1, BCL11A, BCL3, BCR, BDNF, BET1L, BGLAP, BHLHE41,
BIRC2, BIRC3, BIRC6, BIRC7, BLNK, BMP10, BMP15, BMP2, BMP3, BMP4, BMP5, BMP6, BMP7, BMP8A, BMP8B, BOD1L1, BPTF, BRAF, BRCA1, BRD2, BRD3, BRD4, BRD8, BRDT, BRF2,
BRK1, BTRC, BUB1B-PAK6, C1QA, C2orf69, C8B, CACNG8, CACUL1, CALM1, CALM3, CALN1, CAMK2A, CAMK2B, CAMK2D, CAMK2G, CAP1, CAP2, CASK, CASKIN2, CASP3, CASP6, CASS4, CAT, CAV1, CBL,
CBLB, CBLC, CCDC141, CCDC6, CCNE1, CCNE2, CCNJ, CCT4, CD4, CD81, CD84, CDC25A, CDC25B, CDC34, CDC37, CDC37L1, CDC42, CDK1, CDK12, CDK14, CDK15, CDK16, CDK17, CDK18, CDK2,
CDK3, CDK6, CDKN1B, CDKN2A, CDON, CEBPA, CEBPB, CEBPE, CECR2, CENPE, CEP350, CERS1, CFL1, CFL2, CHCHD1, CHCHD10, CHCHD2, CHD5, CHEK1, CHIC2, CHKA, CHKB, CHST1, CISH, CKAP5,
CLASP1, CLASP2, CLCC1, CLDN16, CLIC4, CLIP4, CLK1, CLK3, CLK4, CNN3, COBLL1, COL4A5, COMMD1, CPE, CPLANE2, CRB1, CRB2, CREB5, CREBBP, CRK, CRKL, CRLF2, CSF1R, CSNK1D, CSNK1G3,
CSNK2A1, CSNK2A2, CSNK2B, CST6, CTNNB1, CTTN, CUL1, CUL2, CUL3, CUL4B, CX3CL1, CYB5R4, CYB5R5, CYFIP1, CYFIP2, CYTIP, DAAM1, DAAM2, DAB1, DAB2, DAXX, DCC, DCLRE1A, DCPS, DDX17,
DDX60, DEPDC1, DERL1, DERL2, DERL3, DFFA, DGKH, DIAPH1, DIAPH2, DIAPH3, DIRAS1, DIRAS2, DIRAS3, DLG1, DLG2, DLG3, DLG4, DLG5, DLGAP3, DMC1, DNAJC10, DNAJC12, DNAJC14, DNAJC27, DNAJC5B,
DNAJC6, DOCK1, DOCK2, DOCK3, DOCK4, DOCK5, DOK1, DOK2, DOK3, DOK4, DOK5, DOK6, DOK7, DOT1L, DSCAM, DSCAML1, DSTN, DUSP1, DUSP13B, DUSP5, DUSP6, DUSP7, DUX4, DUX4L1, DUX4L2,
DUX4L3, DUX4L4, DUX4L5, DUX4L6, DUX4L7, DUX4L8, DVL1, DVL2, DVL3, E2F1, E2F2, E2F3, E2F4, E2F5, E2F6, EBF1, ECT2L, EDIL3, EFNA1, EFNA2, EFNA3, EFNA4, EFNA5, EFNB1, EFNB2,
EFNB3, EGF, EGFLAM, EGFR, EHBP1L1, EIF4G1, EIF4G2, EIF4G3, EIPR1, ELAVL2, ELAVL3, ELAVL4, ELF2, ELK4, ELMO1, ELMO2, ELMO3, EML1, EML4, ENAH, ENTPD1, EP300, EPHA1, EPHA10, EPHA2,
EPHA3, EPHA4, EPHA5, EPHA6, EPHA7, EPHA8, EPHB1, EPHB2, EPHB3, EPHB4, EPHB6, EPOR, EPS15, EPS15L1, EPS8, EPS8L1, EPS8L2, EPS8L3, ERAP1, ERAP2, ERAS, ERBB2, ERBB3, ERBB4, ERBIN,
ERCC6, ERLEC1, ERP44, ESR1, ESR2, ESRRA, ESRRB, ESRRG, ETNK1, ETNK2, ETV6, EVL, EVPL, EXO1, EYA1, EYA2, EYA3, EYA4, EYS, EZH1, EZH2, FAM174C, FANCL, FAXC, FBXW11,
FCHO1, FCHO2, FGFR1, FGFR2, FGFR3, FHDC1, FKBP10, FKBP11, FKBP14, FKBP15, FKBP1A, FKBP1B, FKBP1C, FKBP2, FKBP3, FKBP4, FKBP5, FKBP6, FKBP7, FKBP8, FKBP9, FLT1, FLT3, FLT4, FMN1,
FMN2, FMNL1, FMR1, FN1, FNDC1, FOS, FOSL2, FOXO3, FOXP1, FOXRED2, FRAT1, FRAT2, FRMPD2, FRS2, FRS3, FRYL, FUS, FXR1, FXR2, FYN, GAB1, GAB2, GAB4, GAK, GAPDH,
GAS7, GATA1, GATA2, GATA3, GATA4, GATA5, GATA6, GDF1, GDF10, GDF11, GDF15, GDF2, GDF3, GDF5, GDF6, GDF7, GDF9, GEM, GMIP, GNRHR, GOPC, GPN2, GPX1, GRAP, GRAP2,
GRAPL, GRB10, GRB2, GRB7, GRID2IP, GRIP1, GRIP2, GRK2, GRK3, GRN, GTF2B, GTF2E2, GUK1, GULP1, GYS1, GYS2, H2AZ1, H2AZ2, H3-7, HACE1, HCK, HCN3, HELZ2, HEPACAM2, HERC4,
HGS, HMCN1, HMCN2, HOMER2, HOXD10, HPCA, HRAS, HSF1, HSP90AA1, HSP90AB1, HSP90B1, HSPA1A, HSPA1B, HSPA1L, HSPA2, HSPA8, HSPBP1, HSPG2, HUNK, HUS1, IFI27L2, IFI44L, IGBP1, IGDCC3, IGDCC4,
IGF1, IGF2, IGHV3-11, IGHV3-15, IGHV3-43D, IGHV4-38-2, IGLL5, IGSF9B, IKZF1, IKZF2, IKZF3, IL16, IL2, ILKAP, INF2, INHA, INHBA, INHBB, INHBC, INHBE, INO80D, INPP5B, INPP5D, INPP5E, INPP5J,
INPP5K, INPPL1, INS, INS-IGF2, IPMK, IRF1, IRS1, IRS2, IRS4, ISYNA1, ITGA3, ITGA5, ITGA6, ITGA7, ITGAL, ITGB1, ITGB3, ITPKB, ITSN1, ITSN2, JAG1, JAG2, JAK1, JAK2, JAM2,
JARID2, JUN, JUP, KALRN, KANSL2, KAT2A, KAT2B, KAT5, KAT6A, KAT6B, KAT7, KAT8, KBTBD2, KCNJ8, KCTD7, KDM5A, KDM5B, KDM5C, KDM6A, KDM6B, KDM7A, KDR, KIAA1328, KIAA1614, KIAA1755,
KIF16B, KIF17, KIF1A, KIF1B, KIF1C, KIF20A, KIF20B, KIF23, KIT, KITLG, KLHL24, KMT2A, KPTN, KRAS, KRT73, KRTAP4-7, LAMB3, LAMC2, LAPTM4A, LDB3, LEFTY1, LEFTY2, LGALS4, LNPEP, LNX1,
LNX2, LONRF2, LPP, LPXN, LRGUK, LRIT1, LRIT3, LRP11, LRRC3, LRRC3B, LRRC3C, LRRC4, LRRK2, LVRN, MAGI3, MALT1, MAP2K1, MAP2K2, MAP2K5, MAP3K10, MAP3K15, MAP3K5, MAP3K6, MAPK1, MAPK11,
MAPK12, MAPK13, MAPK14, MAPK15, MAPK3, MAPK4, MAPK6, MAPK7, MAPK8IP1, MARCKS, MCF2, MCF2L, MCF2L2, MCM2, MDM2, MDS2, ME1, ME2, ME3, MED15, MED28, MEGF6, MELK, MET, MEX3B,
MIB1, MIB2, MIOX, MIXL1, MLH1, MN1, MPDZ, MPIG6B, MPP1, MPP2, MPP3, MPP4, MPP7, MRAS, MRE11, MRPL16, MRPS33, MSH6, MSTN, MTDH, MTM1, MTMR1, MTMR2, MTMR3, MTMR4,
MTOR, MUSK, MX1, MXD1, MYC, MYH10, MYH11, MYL11, MYL5, MYL9, MYLK, MYSM1, NAV2, NAV3, NCK1, NCK2, NCKAP1, NCKAP1L, NCOA2, NCS1, NEDD9, NEGR1, NEK9, NEMP1, NEO1,
NET1, NEXMIF, NF1, NFAT5, NFKB2, NFKBIE, NGF, NHERF1, NHERF2, NHERF4, NIM1K, NKRF, NKTR, NLGN2, NME8, NODAL, NOTCH1, NOTCH2, NOTCH2NLA, NOTCH3, NPEPPS, NQO2, NR0B1, NR0B2, NR1H2,
NR1H3, NR1H4, NR1I2, NR1I3, NR2C1, NR2C2, NR2E1, NR2E3, NR2F1, NR2F2, NR2F6, NR3C1, NR3C2, NR6A1, NRAS, NRP2, NTF3, NTF4, NTRK3, NUMB, NUMBL, NUP214, NYX, OBSCN, OCRL,
ODC1, OPRL1, OR5K1, OS9, OSCP1, OSM, P2RY8, PABPC4, PAG1, PAIP1, PAK1, PAK2, PAK3, PAK4, PAK5, PALS1, PALS2, PAPPA, PARD3, PARD3B, PARD6A, PARD6B, PARD6G, PASK, PATJ,
PAX3, PAX4, PAX5, PAX6, PAX7, PAXIP1, PBX1, PCDH10, PCDHB10, PCDHB4, PCDHB5, PDGFRA, PDGFRB, PDLIM1, PDLIM2, PDLIM3, PDLIM4, PDLIM5, PDLIM7, PDP1, PDP2, PDPK1, PDZD11, PDZD2, PDZD7,
PDZK1, PECAM1, PELI1, PELI2, PELI3, PFN1, PFN2, PFN4, PGR, PHF13, PHLPP2, PI4KA, PI4KB, PIDD1, PIGA, PIK3C2A, PIK3C2B, PIK3C2G, PIK3CA, PIK3CB, PIK3CG, PIK3R1, PIK3R3, PIM1, PIM2,
PIM3, PIR, PKLR, PKM, PLCB1, PLCB2, PLCB3, PLCB4, PLCD1, PLCD3, PLCD4, PLCE1, PLCG1, PLCG2, PLCH1, PLCH2, PLCL1, PLCL2, PLCZ1, PLD1, PLD2, PLEC, PLEKHG4, PLEKHG4B, PLEKHS1,
PLK2, PLSCR1, PLXNA1, PNISR, PP2D1, PPARA, PPARD, PPARG, PPEF1, PPEF2, PPID, PPIG, PPIL6, PPM1A, PPM1B, PPM1D, PPM1E, PPM1F, PPM1G, PPM1K, PPM1L, PPM1N, PPP1CA, PPP1CB, PPP1CC,
PPP1R2, PPP1R3B, PPP1R3D, PPP1R8, PPP2CA, PPP2CB, PPP2R3A, PPP2R3B, PPP2R3C, PPP2R5A, PPP2R5B, PPP2R5C, PPP2R5D, PPP2R5E, PPP3CA, PPP3CB, PPP3CC, PPP4C, PPP5C, PPP5D1P, PPP6C, PPT2, PPTC7, PRDX1, PRDX2,
PRKAA1, PRKAA2, PRKACG, PRKCD, PRKDC, PRKN, PROX1, PROX2, PRRC1, PRTG, PSKH1, PSMA3, PSMA7, PSMG1, PSTPIP1, PTEN, PTGS2, PTK2, PTK2B, PTPN1, PTPN11, PTPN12, PTPN13, PTPN14, PTPN18,
PTPN2, PTPN20, PTPN21, PTPN22, PTPN23, PTPN3, PTPN4, PTPN5, PTPN6, PTPN7, PTPN9, PTPRA, PTPRB, PTPRC, PTPRD, PTPRE, PTPRF, PTPRG, PTPRH, PTPRJ, PTPRK, PTPRM, PTPRN, PTPRN2, PTPRO,
PTPRQ, PTPRR, PTPRS, PTPRT, PTPRU, PTPRZ1, PTS, PUS10, PWWP2A, PXN, PXYLP1, PYGB, RAB11A, RAB11B, RAB12, RAB14, RAB25, RAB2A, RAB2B, RAB39A, RAB39B, RAB42, RAB4A, RAB4B, RAB5A,
RABGEF1, RABL2A, RABL2B, RAC1, RAC2, RAC3, RAD51, RAD51B, RAD51C, RAD51D, RAD52, RAD9A, RAD9B, RALA, RALB, RALGPS1, RALGPS2, RANBP2, RAP1A, RAP1B, RAP2A, RAP2B, RAP2C, RAPGEF1, RAPH1,
RAPSN, RARA, RARB, RARG, RASA1, RASAL2, RASD1, RASD2, RASGRF1, RASGRF2, RASGRP1, RASGRP3, RASL10A, RASL10B, RASL11A, RASL11B, RASL12, RCSD1, REM1, REM2, RERG, RERGL, RESP18, RET, RFC3,
RGS1, RGS10, RGS11, RGS12, RGS13, RGS14, RGS16, RGS17, RGS18, RGS19, RGS2, RGS20, RGS21, RGS3, RGS4, RGS5, RGS6, RGS7, RGS8, RGS9, RHBDF2, RHBDL3, RHEB, RHEBL1, RHOA,
RHOB, RHOBTB1, RHOBTB2, RHOBTB3, RHOC, RHOD, RHOF, RHOG, RHOH, RHOJ, RHOQ, RHOT1, RHOT2, RHOU, RHOV, RICTOR, RIN1, RIN2, RIOK1, RIT1, RIT2, RND1, RND2, RND3, ROBO1,
ROBO2, ROBO3, ROBO4, RPH3A, RPL10, RPL10L, RPL7A, RPN2, RPS6, RPS6KB1, RRAD, RRAS, RRAS2, RXFP1, RXRA, RXRB, RXRG, RYK, SAMD1, SAMD5, SAMD9L, SAMSN1, SAMTOR, SASH1, SASH3,
SBF2, SBNO2, SDCBP, SDE2, SDK2, SEC61A2, SEMA3F, SEMA4D, SEMA5A, SEMA5B, SEMA6A, SEMA6C, SEMA6D, SEPSECS, SESTD1, SETD2, SFN, SFPQ, SGIP1, SGK1, SGK2, SGK3, SGO1, SH2B3, SH2D1A,
SH2D1B, SH2D5, SH2D6, SH3BP1, SH3BP2, SH3KBP1, SH3PXD2A, SH3PXD2B, SHANK1, SHANK2, SHC1, SHC2, SHC3, SHC4, SHROOM2, SHROOM3, SIL1, SIPA1L2, SIVA1, SKIC2, SKP1, SLC10A3, SLC11A1, SLC11A2, SLC36A4,
SLC37A3, SLIT1, SLIT2, SLIT3, SMAD2, SMARCC1, SMARCC2, SMG1, SMO, SNAI1, SNCA, SNX2, SOCS4, SOCS7, SORBS1, SORBS2, SORBS3, SOS1, SOS2, SPEG, SPEN, SPNS1, SPNS2, SPNS3, SPRED1,
SPRED2, SPRED3, SRC, SRGAP1, SRGAP2, SRGAP2B, SRGAP2C, SRGAP3, SRPK1, SRPK2, SRPK3, SSBP2, SSH2, STAT2, STAT3, STAT5A, STAT5B, STK11, STK38L, STK40, STOX1, STRN3, SVIL, SYNGAP1, SYNJ1,
SYNJ2, SYNJ2BP, SYNPO2, SYNPO2L, SYNRG, TAB1, TADA2A, TADA2B, TAF7, TAF7L, TAMALIN, TASP1, TBC1D10B, TBCE, TBKBP1, TBL2, TCF7L2, TEK, TEN1-CDK3, TERF2IP, TGFB1, TGFB1I1, TGFB2, TGFB3, THOC5,
THRA, THRB, TIAM1, TIE1, TIMP1, TLCD4, TLN1, TLX1, TLX3, TNK1, TNK2, TNKS, TNKS2, TNS1, TNS2, TNS3, TNS4, TOR1AIP2, TOR3A, TP53, TP53RK, TPT1, TPTE, TPTE2, TRAF7,
TRAP1, TRAPPC14, TRIB1, TRIB2, TRIB3, TRIM23, TRIO, TRIP10, TRIP6, TRPS1, TSC22D1, TSLP, TSSK1B, TSSK2, TSSK3, TSSK4, TSSK6, TTBK1, TTC39C, TTN, TUBB, TUBB2A, TYK2, UAP1, UAP1L1,
UBASH3B, UBE2A, UBE2B, UBE2C, UBE2D1, UBE2D2, UBE2D3, UBE2D4, UBE2E1, UBE2E2, UBE2E3, UBE2G1, UBE2I, UBE2J1, UBE2K, UBE2L3, UBE2L6, UBE2N, UBE2O, UBE2R2, UBE2S, UBE2T, UBE2U, UBE2W, UBE2Z,
UCK1, UCK2, UCKL1, UGP2, USH1C, USP16, USP32, USP45, VAMP1, VASP, VAV1, VAV2, VAV3, VCL, VDR, VEGFA, VPREB1, VPS26C, VPS35, VSTM4, WAS, WASF1, WASF2, WASHC2A, WASHC2C,
WASL, WDR64, WEE1, WHRN, WIPF1, WNT1, WNT9A, WNT9B, WRAP53, XK, XPA, XPR1, XRCC3, XRCC5, YAP1, YWHAB, YWHAE, YWHAG, YWHAH, YWHAQ, YWHAZ, ZC3HAV1, ZDHHC16, ZER1, ZFAND3,
ZFYVE1, ZFYVE19, ZGLP1, ZMAT1, ZMIZ1, ZNF417, ZNF443, ZNF587, ZNF622, ZNF740, ZSWIM6
